microRNA set: positive regulation of immature T cell proliferation in thymus (GO:0033092)
Species: Mus musculus
Database: miEAA, GO Annotations indirect mature

microRNAs (18):
mmu-miR-122-5p, mmu-miR-126a-5p, mmu-miR-150-5p, mmu-miR-17-5p, mmu-miR-181a-5p, mmu-miR-1912-3p, mmu-miR-200b-3p, mmu-miR-200c-3p, mmu-miR-210-3p, mmu-miR-26a-5p, mmu-miR-344d-3p, mmu-miR-344e-3p, mmu-miR-410-3p, mmu-miR-425-5p, mmu-miR-669a-3-3p, mmu-miR-669a-3p, mmu-miR-669o-3p, mmu-miR-7b-5p
